# response to 1-aminocyclopropane-1-carboxylic acid

Organism: Arabidopsis thaliana
Source: Gene Ontology annotations
Aspect: biological process
Evidence codes: IEP expression pattern

Any process that results in a change in state or activity of a cell or an organism (in terms of movement, secretion, enzyme production, gene expression, etc.) as a result of a 1-aminocyclopropane-1-carboxylic acid stimulus.

Genes annotated directly (3):
- FBS1 (F-box family protein): acts upstream of or within, IEP PMID:22325883
- WRKY20 (WRKY family transcription factor family protein): acts upstream of or within, IEP PMID:21193575
- RAB18: acts upstream of or within, IEP PMID:16024687

Shown not to apply (1):
- TCH2 (EF hand calcium-binding protein family): involved in, IEP PMID:16113225

Identifier: GO:0009961
Parent terms: is a response to amino acid; is a response to nitrogen compound; is a response to oxygen-containing compound
